Organism: Mus musculus
Source: miEAA, miRPathDB GO Biological process mature

microRNAs (2):
mmu-miR-1a-3p mmu-miR-503-5p

microRNA set: regulation of extrinsic apoptotic signaling pathway
